brachycephaly, trichomegaly, and developmental delay
Caenorhabditis elegans, Alliance of Genome Resources disease annotations

A syndrome characterized by brachycephaly, trichomegaly, and developmental delay, without anemia, that has material basis in heterozygous mutation in the RPS23 gene on chromosome 5q14.

Identifier: DOID:0070415
Synonyms: BTDD; Macinnes syndrome; MCINS
Parent terms: is a autosomal dominant disease; is a intellectual disability; is a syndrome; is a craniosynostosis; is a hair disease; is a Facies; is a Developmental Disabilities
Evidence codes: IEA electronic annotation

Associated genes (1):
- rps-23 (Small ribosomal subunit protein uS12): implicated via orthology, IEA based on RPS23 (Hsa), RpS23 (Dme)
